# Ohdo Syndrome, X-Linked

Organism: Homo sapiens
Source: Rat Genome Database disease ontology annotations
Evidence codes: IAGP association of genotype and phenotype

Genes annotated directly (1):
- MED12 (mediator complex subunit 12): IAGP from OMIM; IAGP from ClinVar PMID:23395478; IAGP PMID:23395478; 3 more

Identifier: DOID:9004628
Synonyms: BLEPHAROPHIMOSIS - INTELLECTUAL DISABILITY SYNDROME, MKB TYPE; blepharophimosis-mental retardation syndrome, Maat-Kievit-Brunner type; OHDOX
Parent terms: is a Ohdo syndrome
